ventricular septal defect
Homo sapiens, Harmonizome dataset HPO Gene-Disease Associations

A heart septal defect characterized by an opening in the interventricular septum, causing a shunt between ventricles. (Human Disease Ontology, DOID_1657)

Link: http://compbio.charite.de/hpoweb/showterm?id=HP:0001629
Set type: phenotype
Association: gene-phenotype associations by mapping disease genes to disease phenotypes
Measurement: association by data aggregation

Genes (176):
DTNA, NAA10, FGFR2, PEX13, GP1BB, SMC1A, DSE, ROR2, GATA6, PEX12, ASXL1, MEIS2, IFT172, PORCN, CHD7, PIGL, TFAP2B, HOXD13, RPL35A, VIPAS39, STAMBP, AKT3, XYLT1, CITED2, IGBP1,
NSDHL, PEX1, SNX3, MEOX1, AMER1, RAD21, GDF6, MAPK1, STRA6, PEX6, SOS1, BCOR, RARB, ERBB3, MGP, B3GALT6, PEX16, PEX10, MKKS, TBX3, PHGDH, CCND2, KANSL1, FOXF1, NSD1,
CCBE1, CEP290, FBN1, FTO, HDAC8, SHANK3, PEX26, TP63, PQBP1, CREBBP, UFD1, SMC3, RBM8A, GJA1, RPS19, GTF2IRD1, NR2F2, GPC3, CEP57, HIRA, FADD, PEX3, EFTUD2, LRP5, PIEZO2,
ANKRD11, CLIP2, MGAT2, CD96, ECE1, RPL15, COL11A2, LRP2, JAG1, PIK3CA, UBR1, VPS33B, KMT2D, SEMA3E, NIPBL, FIG4, COMT, CHST14, SALL1, ACVR2B, RAB23, RIT1, GATA3, FLNB, TBL2,
HCCS, CHRM3, ESCO2, TBX5, CACNA1D, LIMK1, DYNC2I1, TBX1, LBR, ZIC3, CRKL, RFC2, KRAS, GATA4, SHOC2, VPS13B, COL2A1, MED12, PEX2, CHST3, SKIC3, NKX2-5, PTPN11, CCDC22, ARHGAP31,
GLI3, HYLS1, GPC6, FBN2, PALB2, SLC29A3, GDF1, BCR, SALL4, PIK3R2, GPC4, EVC2, EVC, PEX14, ATRX, CANT1, B3GLCT, SOX2, PEX5, DHCR7, ZEB2, ADAMTS10, GTF2I, SMN1, NEK1,
BPNT2, ARX, LTBP2, ELN, GDF3, NOTCH2, MPLKIP, TTC7A, WASHC5, DDX11, DSG1, PEX11B, FOXC2, HOXA13, ARVCF, KAT6B, UMPS, TCTN3, WT1, MTFMT, PEX19, BAZ1B, EOGT, HRAS, NODAL,
SLC19A2
